# RNA folding

Organism: Canis lupus familiaris
Source: Gene Ontology annotations
Aspect: biological process
Evidence codes: IEA electronic annotation

The process of assisting in the covalent and noncovalent assembly of single or multimeric RNAs into the correct tertiary structure.

Genes annotated directly: involved in, IEA (5):
ERAL1, IMP4, MCAT, NOA1, WRAP53

Identifier: GO:0034337
Parent terms: is a cellular process
